Curated Gene Ontology annotations of one organism
Evidence codes: EXP inferred from experiment

extracellular region (cellular component, GO:0005576)
- Q68GV9 (Alkaline serine protease ver112): located in, EXP PMID:16132863

Organism: Paracorniculantispora psalliotae
